CUL4A (Homo sapiens): relations recorded in curated interaction databases (part 2 of 2)

CUL4A interacts with MAP3K1 (BioGRID) [PMID 34251884]; MAP3K5 (BioGRID) [PMID 30945288]; MAP4 (IntAct/BioGRID) [PMID 21145461]; MAPK3 (BioGRID) [PMID 30945288]; MAPRE3 (BioGRID) [PMID 34079125]; MARK4 (BioGRID) [PMID 32235678]; MARS1 (BioGRID) [PMID 32235678]; MBNL1 (BioGRID) [PMID 32235678]; MCM10 (BioGRID) [PMID 22570418]; MCM2 (BioGRID) [PMID 25963833]; MDM2 (BioGRID) [PMID 16861890, 22032989]; MIA3 (BioGRID) [PMID 36688959]; MIB1 (BioGRID) [PMID 31462741]; MMP2 (BioGRID) [PMID 30945288]; MMS19 (BioGRID) [PMID 30945288]; MOB3C (BioGRID) [PMID 37536630]; MRFAP1 (BioGRID) [PMID 22038470]; MRPS11 (IntAct/BioGRID) [PMID 26186194, 28514442]; MTHFR (BioGRID) [PMID 32235678]; MTM1 (BioGRID) [PMID 26344197]; MTOR (BioGRID) [PMID 32235678]; MYB (BioGRID) [PMID 22910413]; MYBPC3 (BioGRID) [PMID 32235678]; MYC (BioGRID) [PMID 20551172, 30415952]; MYH10 (BioGRID) [PMID 32235678].
CUL4A interacts with MYL1 (BioGRID) [PMID 32235678]; MYL3 (BioGRID) [PMID 32235678]; NACC1 (BioGRID) [PMID 17699672]; NADSYN1 (BioGRID) [PMID 32235678]; NANOG (BioGRID) [PMID 26687479]; NAV2 (BioGRID) [PMID 30945288]; NCKAP1 (BioGRID) [PMID 32235678]; NCL (IntAct/BioGRID) [PMID 21145461]; NDRG1 (BioGRID) [PMID 30945288]; NEDD8 (IntAct/DIP/BioGRID) [PMID 12481031, 16503656, 16964240, 18274552, 19295130, 21145461 and 4 more]; NEK9 (BioGRID) [PMID 32235678]; NF2 (BioGRID) [PMID 18332868, 20178741]; NFKB1 (IntAct/BioGRID) [PMID 21145461, 30945288]; NFKB2 (BioGRID) [PMID 30945288]; NLN (BioGRID) [PMID 32235678]; NLRP1 (BioGRID) [PMID 30945288]; NLRP3 (BioGRID) [PMID 30945288]; NNT (BioGRID) [PMID 32235678]; NPM1 (IntAct/BioGRID) [PMID 21145461]; NR2C2 (BioGRID) [PMID 30463901]; NRBP1 (BioGRID) [PMID 30945288, 32160551]; NT5DC3 (BioGRID) [PMID 35831314]; NUB1 (BioGRID) [PMID 32235678]; NUBPL (BioGRID) [PMID 30945288]; NUCKS1 (BioGRID) [PMID 35271311].
CUL4A interacts with NUDC (BioGRID) [PMID 35831314]; NUMA1 (BioGRID) [PMID 35271311]; NUP155 (BioGRID) [PMID 32235678]; NUP43 (BioGRID) [PMID 17079684]; NUP93 (BioGRID) [PMID 35831314]; NXPH3 (IntAct/BioGRID) [PMID 21145461]; OAT (BioGRID) [PMID 32235678]; OBSCN (BioGRID) [PMID 32235678]; ORC1 (BioGRID) [PMID 36688959]; OTUD1 (BioGRID) [PMID 33898171]; OTULIN (IntAct/BioGRID) [PMID 21145461]; OXSR1 (BioGRID) [PMID 31614064]; PABPC1 (IntAct/BioGRID) [PMID 21145461]; PABPC4 (IntAct/BioGRID) [PMID 21145461]; PAFAH1B1 (BioGRID) [PMID 32235678]; PAICS (BioGRID) [PMID 30945288]; PARP1 (BioGRID) [PMID 31178959]; PAX5 (BioGRID) [PMID 30945288]; PBLD (BioGRID) [PMID 32235678]; PCBD1 (IntAct/BioGRID) [PMID 21145461]; PCID2 (BioGRID) [PMID 36688959]; PCK2 (BioGRID) [PMID 32235678]; PCNA (BioGRID) [PMID 16861890, 16964240, 22692198, 35799276]; PDCD4 (BioGRID) [PMID 31409387]; PDE6A (BioGRID) [PMID 32235678].
CUL4A interacts with PDK3 (BioGRID) [PMID 30945288]; PER2 (IntAct) [PMID 26431207]; PGAP6 (BioGRID) [PMID 30945288]; PHIP (IntAct/BioGRID) [PMID 16949367, 16964240, 19295130, 21145461, 29089422, 30018425 and 5 more]; PHKA1 (BioGRID) [PMID 32235678]; PHLDA3 (IntAct) [PMID 17353931]; PI4KA (BioGRID) [PMID 30945288, 32235678]; PIGR (BioGRID) [PMID 32235678]; PIPOX (BioGRID) [PMID 32235678]; PISD (BioGRID) [PMID 36688959]; PKLR (BioGRID) [PMID 32235678]; PKM (BioGRID) [PMID 32235678]; PLA2G2D (BioGRID) [PMID 33961781]; PLBD1 (BioGRID) [PMID 32235678]; PLEKHA4 (BioGRID) [PMID 31091453]; PLEKHH1 (BioGRID) [PMID 32235678]; PLK1 (BioGRID) [PMID 30945288]; PLS1 (BioGRID) [PMID 32235678]; PLXDC2 (BioGRID) [PMID 30945288]; PNPO (BioGRID) [PMID 30945288]; POC1B (IntAct/BioGRID) [PMID 17041588]; POF1B (BioGRID) [PMID 32235678]; POLA2 (BioGRID) [PMID 30945288]; POLR2A (BioGRID) [PMID 35831314]; POLR2B (BioGRID) [PMID 32235678].
CUL4A interacts with POU5F1 (BioGRID) [PMID 26687479]; PPP1R21 (BioGRID) [PMID 32235678]; PPP2CA (BioGRID) [PMID 32235678]; PPP2CB (BioGRID) [PMID 30945288, 32235678]; PPP2R1A (IntAct/BioGRID) [PMID 21145461]; PPP4R4 (BioGRID) [PMID 32235678]; PRDX1 (IntAct/BioGRID) [PMID 21145461]; PRDX6 (BioGRID) [PMID 30945288]; PREP (BioGRID) [PMID 32235678]; PRKN (BioGRID) [PMID 35256949, 35509820]; PRMT5 (BioGRID) [PMID 22863883]; PRPF6 (BioGRID) [PMID 32235678]; PRR14L (BioGRID) [PMID 30945288]; PSAT1 (BioGRID) [PMID 32235678]; PSMA2 (BioGRID) [PMID 32235678]; PSMB3 (BioGRID) [PMID 32235678]; PSMC6 (IntAct/BioGRID) [PMID 21145461]; PSMD12 (BioGRID) [PMID 32235678]; PSMD5 (BioGRID) [PMID 32235678]; PSME1 (BioGRID) [PMID 32235678]; PSME4 (BioGRID) [PMID 32235678]; PTBP1 (BioGRID) [PMID 32235678]; PTEN (BioGRID) [PMID 30945288]; PTGR1 (BioGRID) [PMID 32235678]; PTGS2 (BioGRID) [PMID 17429597].
CUL4A interacts with PURA (BioGRID) [PMID 32235678]; PWP1 (IntAct/BioGRID) [PMID 17079684, 19295130, 21145461, 31973889, 33355139]; PYGO2 (BioGRID) [PMID 26170450]; PYHIN1 (BioGRID) [PMID 28077445]; QPCT (IntAct/BioGRID) [PMID 21145461]; RAB1B (BioGRID) [PMID 32235678]; RAB9A (BioGRID) [PMID 34079125]; RAD21 (BioGRID) [PMID 22145905]; RAF1 (BioGRID) [PMID 32235678]; RAG1 (BioGRID) [PMID 22157821, 36688959]; RAI14 (BioGRID) [PMID 32235678]; RANBP1 (BioGRID) [PMID 35831314]; RANBP10 (BioGRID) [PMID 32235678]; RAP1A (BioGRID) [PMID 32235678]; RAP1B (BioGRID) [PMID 32235678]; RARA (BioGRID) [PMID 21145461]; RASSF1 (BioGRID) [PMID 21205828]; RBBP4 (BioGRID) [PMID 17079684, 32235678]; RBBP5 (IntAct/BioGRID) [PMID 17041588, 35831314]; RBBP7 (BioGRID) [PMID 17079684, 25795299, 31911655]; RBL1 (BioGRID) [PMID 32235678]; RBM39 (BioGRID) [PMID 28302793]; RBX1 (BIND/IntAct/DIP/BioGRID/HPRD) [PMID 10230407, 11861641, 12481031, 14739464, 15448697, 16473935 and 28 more]; RCN1 (BioGRID) [PMID 32235678]; RECQL4 (BioGRID) [PMID 29229926, 30945288].
CUL4A interacts with RGS12 (IntAct/BioGRID) [PMID 21145461]; RICTOR (BioGRID) [PMID 35973513]; RIGI (BioGRID) [PMID 32513696]; RING1 (BioGRID) [PMID 35831314]; RIPK1 (BioGRID) [PMID 35831314]; RNF213 (BioGRID) [PMID 32235678]; RNF40 (BioGRID) [PMID 35303054]; RNF6 (BioGRID) [PMID 36688959]; RNF7 (BioGRID) [PMID 10230407, 19250909, 33961781]; ROCK1 (BioGRID) [PMID 32235678]; RPA1 (BioGRID) [PMID 36688959]; RPA2 (BioGRID) [PMID 36688959]; RPL10 (BioGRID) [PMID 32235678]; RPL10A (IntAct/BioGRID) [PMID 21145461]; RPL10L (BioGRID) [PMID 32235678]; RPL11 (IntAct/BioGRID) [PMID 21145461]; RPL15 (IntAct/BioGRID) [PMID 21145461]; RPL19 (IntAct/BioGRID) [PMID 21145461]; RPL22 (IntAct/BioGRID) [PMID 21145461]; RPL23A (IntAct/BioGRID) [PMID 21145461]; RPL26 (IntAct/BioGRID) [PMID 21145461]; RPL27 (BioGRID) [PMID 32235678]; RPL38 (IntAct/BioGRID) [PMID 21145461]; RPL4 (IntAct/BioGRID) [PMID 21145461]; RPL7A (IntAct/BioGRID) [PMID 21145461].
CUL4A interacts with RPL7AP27 (BioGRID) [PMID 21145461]; RPLP1 (IntAct/BioGRID) [PMID 21145461]; RPLP2 (IntAct/BioGRID) [PMID 21145461]; RPS11 (BioGRID) [PMID 32235678]; RPS14 (IntAct/BioGRID) [PMID 21145461]; RPS15A (IntAct/BioGRID) [PMID 21145461]; RPS18 (BioGRID) [PMID 21145461]; RPS2 (IntAct/BioGRID) [PMID 21145461]; RPS20 (IntAct/BioGRID) [PMID 21145461]; RPS27A (BioGRID) [PMID 36688959]; RPS3 (IntAct/BioGRID) [PMID 21145461]; RPTOR (BioGRID) [PMID 23297343]; RSF1 (BioGRID) [PMID 35831314]; RSU1 (BioGRID) [PMID 32235678]; RUNX2 (BioGRID) [PMID 30945288]; RUVBL1 (BioGRID) [PMID 36688959]; RUVBL2 (BioGRID) [PMID 32235678]; SALL2 (BioGRID) [PMID 21228219]; SAMHD1 (DIP/BioGRID) [PMID 21613998, 25423367]; SAP130 (BioGRID) [PMID 18173839]; SARS1 (BioGRID) [PMID 32235678]; SBSN (BioGRID) [PMID 32235678]; SCAF11 (IntAct/BioGRID) [PMID 21145461]; SCFD1 (BioGRID) [PMID 32235678]; SCGB1D1 (BioGRID) [PMID 32235678].
CUL4A interacts with SDHA (IntAct/BioGRID) [PMID 21145461]; SEC13 (BioGRID) [PMID 30945288]; SEC16A (BioGRID) [PMID 32235678]; SEC16B (BioGRID) [PMID 32235678]; SEC22B (BioGRID) [PMID 30945288]; SEC23B (BioGRID) [PMID 32235678]; SEC61B (BioGRID/HPRD) [PMID 14739464, 17041588, 18381890, 32235678]; SENP8 (BioGRID) [PMID 20190741]; SEPTIN4 (BioGRID) [PMID 32235678]; SEPTIN5 (BioGRID) [PMID 32235678]; SERINC3 (HPRD) [PMID 18381890]; SERPINB12 (BioGRID) [PMID 32235678]; SESN2 (BioGRID) [PMID 36688959]; SF3B2 (BioGRID) [PMID 32235678]; SF3B3 (BioGRID) [PMID 23951410]; SFXN1 (IntAct/BioGRID) [PMID 21145461, 34079125]; SH3RF2 (IntAct/BioGRID) [PMID 21145461]; SHCBP1 (BioGRID) [PMID 35831314]; SHMT1 (BioGRID) [PMID 32235678]; SIRT1 (BioGRID) [PMID 34163012]; SIRT2 (BioGRID) [PMID 32235678]; SIRT7 (BioGRID) [PMID 28886238]; SKIC8 (IntAct/BioGRID) [PMID 17041588, 31155351, 35831314]; SKP1 (IntAct/BioGRID) [PMID 21145461, 22474075, 36688959]; SKP2 (BioGRID/HPRD) [PMID 16537899].
CUL4A interacts with SLA (IntAct/BioGRID) [PMID 21145461]; SLBP (BioGRID) [PMID 27203182, 27254819]; SLC25A22 (IntAct/BioGRID) [PMID 21145461]; SLC25A3 (BioGRID) [PMID 32235678]; SLC25A5 (IntAct/BioGRID) [PMID 21145461]; SLC25A6 (IntAct/BioGRID) [PMID 21145461]; SLC27A2 (BioGRID) [PMID 32235678]; SLC6A15 (BioGRID) [PMID 32235678]; SMAD2 (BioGRID) [PMID 30945288]; SMAD5 (BioGRID) [PMID 36688959]; SMAD7 (BioGRID) [PMID 30945288]; SMARCA2 (BioGRID) [PMID 32235678]; SMARCA4 (BioGRID) [PMID 32235678]; SMARCA5 (BioGRID) [PMID 35831314]; SMC1A (BioGRID) [PMID 32235678]; SMC3 (BioGRID) [PMID 32235678]; SMC6 (BioGRID) [PMID 32235678]; SNRNP200 (BioGRID) [PMID 32235678]; SNRNP40 (IntAct/BioGRID) [PMID 17041588, 35831314]; SNRNP70 (IntAct/BioGRID) [PMID 21145461]; SNRPA (IntAct/BioGRID) [PMID 21145461]; SNRPB (IntAct/BioGRID) [PMID 21145461]; SNRPD1 (BioGRID) [PMID 21145461]; SNRPD2 (IntAct) [PMID 21145461]; SNRPD3 (IntAct/BioGRID) [PMID 21145461].
CUL4A interacts with SNRPE (IntAct/BioGRID) [PMID 21145461]; SNTB2 (BioGRID) [PMID 30945288]; SNX9 (BioGRID) [PMID 32235678]; SOCS2 (BioGRID) [PMID 30945288]; SOX2 (BioGRID) [PMID 30405104, 30442713]; SOX9 (BioGRID) [PMID 33173725]; SPAG9 (BioGRID) [PMID 32235678]; SPOP (BioGRID) [PMID 36688959]; SPSB2 (BioGRID) [PMID 36688959]; SPTA1 (BioGRID) [PMID 32235678]; SRCIN1 (BioGRID) [PMID 32235678]; SRP72 (BioGRID) [PMID 32235678]; SRRT (BioGRID) [PMID 35831314]; SRSF3 (IntAct/BioGRID) [PMID 21145461]; SSBP1 (IntAct/BioGRID) [PMID 21145461]; SSRP1 (BioGRID) [PMID 35271311, 35831314]; ST13 (BioGRID) [PMID 36688959]; ST7 (BioGRID) [PMID 30945288]; STAT1 (BioGRID) [PMID 33759138]; STAT3 (BioGRID) [PMID 32235678]; STAU1 (BioGRID) [PMID 30945288]; STIM1 (BioGRID) [PMID 32235678]; STOML2 (BioGRID) [PMID 32235678]; STRN (BioGRID) [PMID 32235678]; STRN3 (BioGRID) [PMID 32235678].
CUL4A interacts with SUGT1 (BioGRID) [PMID 22939629]; SUOX (BioGRID) [PMID 32235678]; SUPT16H (BioGRID) [PMID 35320725, 35831314]; SUZ12 (BioGRID) [PMID 30945288]; SYCP1 (BioGRID) [PMID 32235678]; SYNM (IntAct/BioGRID) [PMID 21145461]; SYT2 (BioGRID) [PMID 33961781]; TAF15 (IntAct/BioGRID) [PMID 21145461]; TASP1 (BioGRID) [PMID 30945288]; TBC1D10C (BioGRID) [PMID 32235678]; TCF7 (BioGRID) [PMID 30945288]; TCHP (IntAct/BioGRID) [PMID 21145461]; TES (BioGRID) [PMID 28378594]; TET1 (BioGRID) [PMID 36056023]; TEX10 (BioGRID) [PMID 32235678]; TEX101 (IntAct) [PMID 30097533]; TFG (IntAct/BioGRID) [PMID 21145461]; TGM3 (BioGRID) [PMID 32235678]; TH (BioGRID) [PMID 32235678]; TIA1 (IntAct/BioGRID) [PMID 21145461]; TIAL1 (IntAct/BioGRID) [PMID 21145461]; TIPARP (BioGRID) [PMID 35439318]; TLE1 (BioGRID) [PMID 35831314]; TLE2 (BioGRID/HPRD) [PMID 17041588]; TLK1 (BioGRID) [PMID 30945288].
CUL4A interacts with TLR4 (BioGRID) [PMID 30945288]; TMCO3 (IntAct/BioGRID) [PMID 28514442, 33961781]; TNFAIP8 (BioGRID) [PMID 30945288]; TNKS1BP1 (BioGRID) [PMID 32235678]; TNS2 (BioGRID) [PMID 32235678]; TNS3 (BioGRID) [PMID 32235678]; TOR1AIP2 (IntAct/BioGRID) [PMID 16964240, 21145461, 31973889]; TP53 (BioGRID) [PMID 16861890, 34240781]; TPR (BioGRID) [PMID 32235678]; TRAPPC8 (BioGRID) [PMID 32235678]; TRIM16 (BioGRID) [PMID 27693506]; TRIM25 (BioGRID) [PMID 29117863]; TRIM28 (BioGRID) [PMID 32068487]; TRIM67 (BioGRID) [PMID 36215168]; TRPC4AP (IntAct/BioGRID) [PMID 16964240, 20551172, 21145461, 28514442, 31973889, 33961781 and 1 more]; TSC1 (HPRD) [PMID 18381890]; TSC2 (HPRD) [PMID 18381890]; TSC22D1 (IntAct) [PMID 17353931]; TSG101 (BioGRID) [PMID 32235678]; TTC17 (BioGRID) [PMID 32235678]; TTC4 (BioGRID) [PMID 30945288]; TTN (BioGRID) [PMID 32235678]; TUBA1B (BioGRID) [PMID 12481031]; TUBA1C (IntAct/BioGRID) [PMID 21145461]; TUBA4A (IntAct/BioGRID) [PMID 21145461].
CUL4A interacts with TUBA4B (IntAct/BioGRID) [PMID 21145461]; TUBB (IntAct/BioGRID) [PMID 21145461]; TUBB1 (IntAct/BioGRID) [PMID 21145461]; TUBB4B (IntAct/BioGRID) [PMID 21145461]; TUBB6 (BioGRID) [PMID 32235678]; TUBG1 (BioGRID) [PMID 25542213]; TUFT1 (BioGRID) [PMID 32235678]; TWIST1 (BioGRID) [PMID 28779345]; UBA52 (BioGRID) [PMID 36688959]; UBAP2 (BioGRID) [PMID 30945288]; UBB (BioGRID) [PMID 36688959]; UBC (BioGRID) [PMID 16964240, 19295130, 21145461, 27001857, 36688959]; UBE2D1 (BioGRID) [PMID 34240781]; UBE2D3 (BioGRID) [PMID 36688959]; UBE2E3 (BioGRID) [PMID 19256485]; UBE2M (BioGRID) [PMID 28581483, 32494016]; UBE2V1 (BioGRID) [PMID 32235678]; UBE3A (BioGRID) [PMID 32235678]; UBR4 (BioGRID) [PMID 32235678]; UBXN1 (BioGRID) [PMID 36688959]; UBXN7 (IntAct/DIP/BioGRID) [PMID 18775313, 22466964]; UGDH (BioGRID) [PMID 30945288]; UGGT1 (BioGRID) [PMID 32235678]; UNK (BioGRID) [PMID 25737280]; UPF1 (BioGRID) [PMID 32235678].
CUL4A interacts with USP1 (BioGRID) [PMID 30945288]; USP10 (BioGRID) [PMID 30945288]; USP19 (BioGRID) [PMID 30945288]; USP34 (BioGRID) [PMID 30945288]; USP4 (BioGRID) [PMID 32235678]; USP7 (IntAct/BioGRID) [PMID 21145461]; USP9X (BioGRID) [PMID 36688959]; UVRAG (BioGRID) [PMID 27203177, 30686098]; VAC14 (BioGRID) [PMID 32235678]; VAV2 (BioGRID) [PMID 32235678]; VBP1 (BioGRID) [PMID 30945288]; VCL (BioGRID) [PMID 32235678]; VCP (IntAct/DIP/BioGRID) [PMID 22466964]; VIRMA (BioGRID) [PMID 29507755, 35831314]; VPS28 (BioGRID) [PMID 36688959]; VPS35 (BioGRID) [PMID 30945288]; VTA1 (BioGRID) [PMID 32235678]; WASHC4 (BioGRID) [PMID 32235678]; WASHC5 (BioGRID) [PMID 32235678]; WDHD1 (BioGRID) [PMID 30945288]; WDR11 (BioGRID) [PMID 35831314]; WDR26 (IntAct/BioGRID) [PMID 17041588, 32235678]; WDR5 (IntAct/BioGRID) [PMID 17041588, 31155351, 35831314]; WDR5B (IntAct/BioGRID) [PMID 17041588]; WDR62 (BioGRID) [PMID 30945288].
CUL4A interacts with WDR75 (BioGRID) [PMID 30945288]; WDR76 (IntAct/BioGRID) [PMID 17041588, 30655611]; WDR82 (IntAct/BioGRID) [PMID 17041588]; WDTC1 (IntAct/BioGRID) [PMID 16949367, 16964240, 21145461, 27113764, 28514442, 30945288 and 4 more]; WIPI2 (BioGRID) [PMID 30898011]; WSB1 (BioGRID) [PMID 17079684, 36688959]; WSB2 (BioGRID) [PMID 17079684]; XPNPEP1 (BioGRID) [PMID 32235678]; XPO1 (BioGRID) [PMID 30945288, 35831314]; XRCC6 (BioGRID) [PMID 32235678]; XXYLT1 (IntAct/BioGRID) [PMID 21145461]; YAF2 (BioGRID) [PMID 27684187]; YWHAG (IntAct/BioGRID) [PMID 36931259]; ZBTB18 (BioGRID) [PMID 30945288]; ZC3H13 (BioGRID) [PMID 35831314]; ZEB2 (BioGRID) [PMID 32235678]; ZER1 (BioGRID) [PMID 32235678]; ZFP91 (BioGRID) [PMID 35831314]; ZFYVE1 (BioGRID) [PMID 32235678]; ZNF407 (IntAct/BioGRID) [PMID 21145461]; ZNF525 (IntAct/BioGRID) [PMID 21145461]; ZRANB1 (BioGRID) [PMID 35944360].
CUL4A is in a complex with AMBRA1 (IntAct) [PMID 14681455, 25499913, 33854239]; BMI1 (CORUM) [PMID 15009096]; BTRC (CORUM) [PMID 19557001]; CAND1 (CORUM) [PMID 12609982]; CBX3 (CORUM) [PMID 15009096]; CBX8 (CORUM) [PMID 15009096]; CDT1 (CORUM) [PMID 15448697]; CENPA (CORUM) [PMID 15009096]; CENPB (CORUM) [PMID 15009096]; CENPC (CORUM) [PMID 15009096]; CENPH (CORUM) [PMID 15009096]; CENPI (CORUM) [PMID 15009096]; CENPK (CORUM) [PMID 15009096]; CENPL (CORUM) [PMID 15009096]; CENPM (CORUM) [PMID 15009096]; CENPO (CORUM) [PMID 15009096]; CENPU (CORUM) [PMID 15009096]; CHEK1 (CORUM) [PMID 16137618]; COBLL1 (CORUM) [PMID 15009096]; COP1 (CORUM) [PMID 14739464]; COPS2 (CORUM) [PMID 12732143]; COPS3 (CORUM) [PMID 12732143]; COPS4 (CORUM) [PMID 12732143]; COPS5 (CORUM) [PMID 12732143]; COPS6 (CORUM) [PMID 12732143].
CUL4A is in a complex with COPS7A (CORUM) [PMID 12732143]; COPS8 (CORUM) [PMID 12732143]; CRBN (IntAct/CORUM) [PMID 14681455, 20223979, 25108355, 34553266, 35101445]; CUL4B (CORUM) [PMID 16678110]; DCAF1 (IntAct) [PMID 14681455, 34595758]; DCAF10 (IntAct) [PMID 14681455, 16949367, 33898171]; DCAF11 (IntAct) [PMID 14681455, 16949367, 31586112, 34758320]; DCAF12 (IntAct) [PMID 14681455, 16949367, 31267705, 32627813, 33869224, 34065512]; DCAF13 (IntAct) [PMID 14681455, 16949367, 30111536]; DCAF15 (IntAct) [PMID 14681455, 31693891]; DCAF16 (IntAct) [PMID 14681455, 16949367, 33636084, 34720086]; DCAF17 (IntAct) [PMID 14681455, 16949367, 29907856]; DCAF4 (IntAct) [PMID 14681455, 19966799, 30945288]; DCAF5 (IntAct) [PMID 14681455, 29691401, 30442713]; DCAF6 (IntAct) [PMID 14681455, 15784617, 28212551]; DCAF7 (IntAct) [PMID 14681455, 16949367]; DCAF8 (IntAct) [PMID 14681455, 16949367, 19966799, 33288900, 34429321]; DDA1 (IntAct) [PMID 14681455, 31693891]; DDB1 (IntAct/CORUM) [PMID 12732143, 14681455, 14739464, 15009096, 15448697, 15784617 and 38 more]; DDB2 (IntAct/CORUM) [PMID 12732143, 14681455, 16678110, 22118460]; DDIT4 (CORUM) [PMID 19557001]; DET1 (CORUM) [PMID 14739464]; DHX38 (CORUM) [PMID 15009096]; DTL (IntAct/CORUM) [PMID 14681455, 16861906, 19332548, 34068957]; EED (CORUM) [PMID 17041588].
CUL4A is in a complex with ERCC8 (IntAct/CORUM) [PMID 12732143, 14681455, 22118460]; FBL (CORUM) [PMID 15009096]; GPS1 (CORUM) [PMID 12732143]; HSPA5 (CORUM) [PMID 15009096]; HSPA8 (CORUM) [PMID 15009096]; KIF23 (CORUM) [PMID 15009096]; NUP93 (CORUM) [PMID 15009096]; PHIP (IntAct) [PMID 14681455, 16949367, 30018425, 33503431]; PLPPR3 (CORUM) [PMID 15009096]; POLR2A (CORUM) [PMID 12732143]; RACGAP1 (CORUM) [PMID 15009096]; RBBP5 (CORUM) [PMID 17041588]; RBX1 (IntAct/CORUM) [PMID 12609982, 12732143, 14681455, 14739464, 15448697, 15784617 and 36 more]; RING1 (CORUM) [PMID 15009096]; RNF2 (CORUM) [PMID 15009096]; RSF1 (CORUM) [PMID 15009096]; SHCBP1 (CORUM) [PMID 15009096]; SKIC8 (CORUM) [PMID 17041588]; SMARCA5 (CORUM) [PMID 15009096]; SNRNP40 (CORUM) [PMID 17041588]; SRRT (CORUM) [PMID 15009096]; SSRP1 (CORUM) [PMID 15009096]; SUPT16H (CORUM) [PMID 15009096]; TLE1 (CORUM) [PMID 17041588]; VIRMA (CORUM) [PMID 15009096].
CUL4A is in a complex with WDR11 (CORUM) [PMID 15009096]; WDR5 (CORUM) [PMID 17041588]; WDR5B (CORUM) [PMID 17041588]; WDTC1 (IntAct) [PMID 14681455, 16949367, 19966799, 27113764]; WTAP (CORUM) [PMID 15009096]; ZC3H13 (CORUM) [PMID 15009096]; ZFP91 (CORUM) [PMID 15009096].